Organism: Homo sapiens
Source: Harmonizome dataset GO Biological Process Annotations 2025
Set type: biological process
Association: gene-biological process associations from curated gene annotations
Measurement: association by literature curation

Genes (84):
ADCYAP1, AGAP2, AKT1S1, ALS2, CACUL1, CAMKK2, CARTPT, CCL19, CCR7, CD4, CDPF1, CEACAM1, CENPE, CEP43, CEP85, CHORDC1, DBNDD2, DDR2, DEPTOR, DNAJA3, DUSP19, ECT2, EPHA1, EREG, FGR,
FIRRM, GAS6, GNAQ, GSKIP, GSTP1, HSPB1, INPP5K, IQGAP1, ITGB1BP1, JTB, LCP2, LRRK2, MAP2K3, MAP3K12, MAP3K5, MAPRE3, MMD, MMD2, MRNIP, NHERF1, PKN2, PPIA, PPM1E, PRKAG1, PRKAG2,
PRKRIP1, PTK2, PTK2B, PTPRC, RAP1A, RAP2B, RAP2C, RAPGEF2, RASSF2, RB1, RELN, REXO2, RTRAF, SMG8, SNCA, SNX9, SPDYA, SPNS1, TAB2, TAF7, TARBP2, THY1, TRAF4, TRIB1, TRIB2,
TRIB3, TRIM27, TSC2, TSPYL2, UVRAG, WARS1, XRCC5, XRCC6, YWHAG

Set: regulation of protein kinase activity
Any process that modulates the frequency, rate or extent of protein kinase activity. (Gene Ontology, GO_0045859)
Link: http://amigo.geneontology.org/amigo/term/GO:0045859
